Organism: Homo sapiens
Source: DSigDB
Evidence: text mining of abstracts

Genes named with it (23):
- TYRP1 (tyrosinase related protein 1): PMID 20633117, 22476902, 24622838, 21538647, 20442136, 23089469
- ACE (angiotensin I converting enzyme): PMID 24825992, 23672098, 22972942, 24041937, 22147655, 24635879
- ABCG2 (ATP binding cassette subfamily G member 2 (JR blood group)): PMID 21075088, 21602604, 22004608, 22004608, 22355323, 22355323
- NQO2 (N-ribosyldihydronicotinamide:quinone dehydrogenase 2): PMID 20633117, 20633117, 21538647, 21538647, 23089469
- EPHB2 (EPH receptor B2): PMID 23332241, 23797059, 24055020, 21998323, 23954471, 21524690
- AGT (angiotensinogen): PMID 21446059, 21106910, 20303937, 22730415, 22136253, 22988760
- MTNR1B (melatonin receptor 1B): PMID 21470301, 24622838, 21929292, 23388480, 23554006
- ATP8A2 (ATPase phospholipid transporting 8A2): PMID 22476902, 21148626, 20724483, 23954471, 20361315
- ISYNA1 (inositol-3-phosphate synthase 1): PMID 22306185, 21073474, 21951225, 20085840, 24395610, 24395610
- ABAT (4-aminobutyrate aminotransferase): PMID 24205756, 22651959, 20203244, 20043931, 20532450, 21541974
- ACIN1 (apoptotic chromatin condensation inducer 1): PMID 21889562, 22155486, 24101396, 23282167, 23099258
- MAPK3 (mitogen-activated protein kinase 3): PMID 20935206, 19774558, 23797059, 20452680, 23954471, 24304472
- CD52 (CD52 molecule): PMID 21958009, 23447135, 24704610, 23665489, 24631486
- DDR2 (discoidin domain receptor tyrosine kinase 2): PMID 20473055, 22750412, 23807063, 21798109, 22658980, 22490256
- HTR4 (5-hydroxytryptamine receptor 4): PMID 22004611, 21854446, 24385311, 24385311, 23274507, 20951716
- ADRA1A (adrenoceptor alpha 1A): PMID 19694838, 21745191, 20235428, 23499243, 24508745
- GCH1 (GTP cyclohydrolase 1): PMID 21518266, 21113619, 23283760, 23411811, 21409840
- ATP1B1 (ATPase Na+/K+ transporting subunit beta 1): PMID 22609569, 22476902, 23564544, 20203106, 22039929, 21854076
- EDN1 (endothelin 1): PMID 20826213, 20235428, 21951225, 21951225, 21951225, 23826642
- SLC25A20 (solute carrier family 25 member 20): PMID 20691753, 21538463, 24534171, 20626758, 20064624, 23376334
- CDT1 (chromatin licensing and DNA replication factor 1): PMID 21075088, 22355323, 22355323, 23564544, 23564544, 22039929
- POMC (proopiomelanocortin): PMID 23050070, 22182462, 20028457, 20028457, 21524263, 21783176
- MAOB (monoamine oxidase B): PMID 24617015, 23015581, 24239796, 19961893, 24559436, 20809238

Compound: Prazosin hydrochloride
